Term: chromosome 1q21.1 deletion syndrome
Species: Homo sapiens
Database: DISEASES (Jensen lab), knowledge channel; confidence from 1 to 5
Description: A chromosomal deletion syndrome that has material basis in a contiguous deletion of the 1q21.1 region on chromosome 1 and is characterized by an increases the risk of delayed development, intellectual disability, physical abnormalities, and neurological and psychiatric problems.
Identifier: DOID:0060411
Synonyms: 1q21.1 contiguous gene deletion; 1q21.1 Deletion; 1q21.1 Microdeletion; 1q21.1 microdeletion syndrome; chromosome 1q21.1 deletion syndrome, 1.35-Mb
Parent terms: is a chromosomal deletion syndrome; is a Macrocephaly; is a Multiple Abnormalities

Genes annotated directly: confidence 5, MedlinePlus (9):
- ACP6 (acid phosphatase 6, lysophosphatidic)
- BCL9 (BCL9 transcription coactivator)
- CHD1L (chromodomain helicase DNA binding protein 1 like)
- FMO5 (flavin containing dimethylaniline monoxygenase 5)
- GJA5 (gap junction protein alpha 5)
- GJA8 (gap junction protein alpha 8)
- GPHRB (golgi pH regulator B)
- HYDIN (HYDIN axonemal central pair apparatus protein)
- PRKAB2 (protein kinase AMP-activated non-catalytic subunit beta 2)
